NLS-bearing protein import into nucleus
Aspergillus nidulans FGSC A4, Gene Ontology annotations

The directed movement of a protein bearing a nuclear localization signal (NLS) from the cytoplasm into the nucleus, across the nuclear envelope.

Identifier: GO:0006607
Synonyms: NLS-bearing substrate import into cell nucleus; NLS-bearing substrate import into nucleus; NLS-bearing substrate transport from cytoplasm to nucleus; NLS-bearing substrate-nucleus import
Parent terms: is a protein import into nucleus
Aspect: biological process
Evidence codes: IBA biological aspect of ancestor; IEA electronic annotation

Genes annotated directly (4):
- ANIA_00906 (karyopherin beta): involved in, IEA
- ANIA_01064 (protein nup57): involved in, IBA
- kapA (karyopherin alpha): involved in, IBA
- nap1 (histone chaperone NAP1): involved in, IEA
